selenocysteine insertion sequence binding
Sus scrofa, Gene Ontology annotations

Binding to a selenocysteine insertion sequence (SECIS), a regulatory sequence within mRNA which directs incorporation of a selenocysteine at a stop codon (UGA) during translation.

Identifier: GO:0035368
Synonyms: SECIS binding
Parent terms: is a mRNA binding
Aspect: molecular function
Evidence codes: IBA biological aspect of ancestor; IEA electronic annotation

Genes annotated directly (3):
- EEFSEC (eukaryotic elongation factor, selenocysteine-tRNA specific): enables, IEA
- SECISBP2 (SECIS binding protein 2): enables, IEA; IBA
- SECISBP2L (SECIS binding protein 2 like): enables, IEA
